free fatty acid 2-hydroxylase activity
Canis lupus familiaris, Gene Ontology annotations

Catalysis of the reaction: a 1,2-saturated fatty acid + 2 Fe(II)-[cytochrome b5] + 2 H+ + O2 = a (R)-2-hydroxy fatty acid + 2 Fe(III)-[cytochrome b5] + H2O. Note that the substrate is a free fatty acid, not a fatty acyl chain within a sphingolipid.

Identifier: GO:0120520
Parent terms: is a fatty acid 2-hydroxylase activity
Aspect: molecular function
Evidence codes: IEA electronic annotation

Genes annotated directly (1):
- FA2H (fatty acid 2-hydroxylase): enables, IEA
